Gene list: GOBP_GAMETE_GENERATION
Species: Mus musculus
Database: MSigDB 2026.2.Mm, GO biological process
Description: gamete generation
Exact source: GO:0007276

Members (986):
1700013H16Rik, 1700102P08Rik, 3830403N18Rik, 4930447C04Rik, Abcg2, Abhd2, Ace, Acox1, Acrbp, Actl7a, Actl9, Actr3, Acvr1, Acvr2a, Adad1, Adad2, Adam1b, Adam7, Adamts1, Adamts16, Adamts2, Adcy10, Adgb, Adgrg2, Adig,
Adrm1, Aff4, Afp, Agfg1, Agfg2, Ago4, Agt, Ak7, Akap4, Akap9, Akt1, Alkbh5, Alms1, Amh, Angpt2, Ap3b1, Apob, Ar, Arhgap33os, Arid4a, Arid4b, Armc12, Armc2, Armc3, Arrdc5,
Asb7, Aspm, Asz1, Atat1, Atm, Atn1, Atp1a4, Atp2b4, Atrx, AU040320, Aurka, Axdnd1, Axl, B4galnt1, Bag6, Bax, Bbof1, Bbs2, Bbs4, Bcap31, Bcas2, Bckdk, Bcl2, Bcl2l1, Bcl2l11,
Bcl6, Bik, Bltp1, Bmal1, Bmp4, Bmp8a, Bmp8b, Bmpr1b, Bnc1, Brca2, Brdt, Brip1, Brme1, Bscl2, Bsg, Bsph1, Bsph2, Btbd18, Btbd35f1, Btbd35f10, Btbd35f12, Btbd35f13, Btbd35f14, Btbd35f15, Btbd35f16,
Btbd35f17, Btbd35f18, Btbd35f2, Btbd35f21, Btbd35f22, Btbd35f23, Btbd35f24, Btbd35f25, Btbd35f26, Btbd35f27, Btbd35f28, Btbd35f29, Btbd35f6, Btbd35f7, Btbd35f8, Btg1, C2cd6, Cabcoco1, Cabs1, Cabyr, Calca, Calr, Capza3, Catsper1, Catsper2,
Catsper3, Catsper4, Catsperb, Catsperd, Catspere1, Catspere2, Catsperg2, Catsperz, Cby3, Ccdc136, Ccdc146, Ccdc159, Ccdc178, Ccdc181, Ccdc183, Ccdc188, Ccdc28a, Ccdc33, Ccdc34, Ccdc38, Ccdc42, Ccdc62, Ccdc63, Ccer1, Ccin,
Ccnb1, Ccnb1ip1, Ccnb2, Ccno, Ccnyl1, Ccr6, Cdc25b, Cdk16, Cdkn1c, Cdyl, Celf1, Celf3, Cenpe, Cenpv, Cep112, Cep128, Cep131, Cep57, Cep70, Cep78, Cetn2, Cfap119, Cfap157, Cfap20, Cfap206,
Cfap43, Cfap44, Cfap47, Cfap52, Cfap53, Cfap54, Cfap57, Cfap58, Cfap61, Cfap65, Cfap69, Cfap70, Cfap91, Cfap97d1, Cftr, Chd5, Chn2, Chtf18, Cib1, Cib4, Cibar1, Cip2a, Cit, CK137956, Cldn11,
Clock, Cnbd2, Cnot7, Cntd1, Cntln, Cntrl, Cox7b2, Creb3l4, Crem, Crkl, Crtap, Csnk2a2, Ct55, Ctcf, Ctcfl, Ctdnep1, Ctnnb1, Ctsh, Ctsl, Cul4a, Cwf19l2, Cxadr, Cxcl12, Cxcr4, Cylc1,
Cylc2, Cyp26b1, Cyp51, D1Pas1, Dazap1, Dazl, Dbil5, Dcaf12, Dcaf13, Dcaf17, Dcaf8, Ddb1, Ddias, Ddx20, Ddx25, Ddx3x, Ddx3y, Ddx4, Ddx6, Dedd, Defb1, Dhh, Dhx36, Dicer1, Dld,
Dlec1, Dmc1, Dmrt1, Dmrtc2, Dmxl2, Dnaaf3, Dnah1, Dnah12, Dnah3, Dnah7a, Dnah7b, Dnah7c, Dnaja1, Dnali1, Dnd1, Dnhd1, Dnmt3a, Dnmt3b, Dnmt3l, Dpcd, Dpy19l2, Drc1, Drc7, Dsp, Dynll1,
Dzip1, E2f1, Edn1, Edn2, Ednra, Eed, Efcab9, Ehmt2, Eif2s1, Eif2s2, Eif2s3x, Eif2s3y, Eif4g3, Epc1, Eqtn, Ercc1, Ereg, Etv5, Etv6, Ezhip, Fam170a, Fam209, Fanca, Fancb, Fancc,
Fancd2, Fance, Fancf, Fancg, Fancl, Fbxo24, Fbxo47, Fbxo5, Fer, Fhad1, Fignl1, Fkbp6, Fmn2, Fndc3a, Fndc8, Fosl1, Foxa3, Foxc1, Foxj2, Foxj3, Foxo3, Frey1, Fscn3, Fshb, Fshr,
Fsip1, Fsip2, Fst, Fxr1, Gabrb3, Gal3st1, Galnt3, Galntl5, Gamt, Garin1a, Garin1b, Garin2, Garin3, Garin4, Garin5a, Garin5b, Gas2, Gata4, Gdf9, Ggn, Ggt1, Ghsr, Gja1, Gja10, Gk2,
Gli1, Gm10488, Gm14525, Gm1993, Gm2012, Gm2030, Gm20815, Gm20820, Gm20821, Gm20824, Gm20825, Gm20830, Gm20834, Gm20852, Gm20854, Gm20865, Gm20873, Gm20890, Gm20911, Gm20914, Gm20918, Gm21095, Gm21117, Gm21118, Gm21294,
Gm21310, Gm21394, Gm21469, Gm21719, Gm21812, Gm21854, Gm21858, Gm21996, Gm28102, Gm28171, Gm28510, Gm28919, Gm28961, Gm29276, Gm29554, Gm29866, Gm4297, Gm46683, Gm5168, Gm5169, Gm5934, Gm5935, Gm6121, Gm773, Gmcl1,
Gmnc, Gnas, Gopc, Gpr149, Gpx4, Gpx5, Grb14, Gsk3a, Gsk3b, Gsr, H1f1, H1f6, H1f7, H1f9, H2al2a, H2ax, H2bc1, H3f4, Herc2, Herc4, Herpud2, Hexb, Hmga1, Hmga2, Hmgb2,
Hoatz, Hook1, Hormad1, Hoxa10, Hoxa11, Hoxa9, Hpgd, Hpgds, Hps1, Hrob, Hsf1, Hsf2, Hsf2bp, Hsf5, Hspa2, Htt, Ica1l, Ift20, Ift25, Ift27, Ift56, Ift81, Ift88, Iftap, Igf1,
Igf2r, Ihh, Iho1, Il18, Immp2l, Ing2, Inhba, Inhbb, Inpp5b, Insl3, Insl6, Iqcf1, Iqcg, Iqcn, Itgb1, Izumo3, Jag2, Jam2, Jam3, Kash5, Kat5, Kat8, Katnal1, Kcnq1ot1, Kctd19,
Kdm1b, Kdm2b, Kdm3a, Kdm5a, Khdrbs1, Kif18a, Kif6, Kit, Kitl, Klc3, Klf17, Klhl10, Kmt2d, Krt9, Lamp1, Larp7, Lep, Lgr4, Lgr5, Lhcgr, Limk2, Lin28a, Lrguk, Lrrc46, Lrrc8a,
Lrrk2, Lsm14b, Lztfl1, M1ap, Mael, Magoh, Majin, Mamld1, Map7, Marf1, Mas1, Mast2, Mastl, Mcidas, Mcm8, Mcm9, Mcmdc2, Mdk, Mea1, Mecp2, Mei1, Mei4, Meig1, Meikin, Meiob,
Meioc, Meiosin, Mertk, Mettl14, Mettl3, Mfsd14a, Mfsd6l, Mir34b, Mir34c, Mir449a, Mir449b, Mir449c, Misfa, Mkks, Mlh1, Mlh3, Mmp19, Mmp2, Mns1, Morc1, Morc2b, Mos, Mov10l1, Msh2, Msh4,
Msh5, Msh6, Mta2, Mtor, Mybl1, Mycbpap, Mycn, Nanos1, Nanos2, Nanos3, Ncaph, Ncaph2, Ndc1, Ndc80, Ndn, Nectin2, Nek1, Neurl1a, Neurl4, Nicol1, Nlrp14, Nme5, Nos3, Notch1, Nphp1,
Npm2, Nppc, Npr2, Nr0b1, Nr2c2, Nr5a2, Nr6a1, Nrip1, Nsun2, Nsun7, Ntrk1, Nup210l, Oas1d, Oca2, Odad3, Oog1, Oosp2, Orc4, Osbp2, Ovol1, Pabpc1l, Pacrg, Pafah1b1, Pafah1b2, Pafah1b3,
Paip2, Pank2, Patz1, Pbp2, Pcsk4, Pcyt1b, Pdcl2, Pde3a, Pde4d, Pde5a, Pdilt, Pebp1, Pfn4, Pgam2, Pgm3, Pgr, Phc2, Pias1, Pik3ca, Pithd1, Piwil1, Piwil2, Piwil4, Pla2g3, Pla2g4a,
Plcb1, Pld6, Plekha1, Plk1, Pln, Pmfbp1, Pnldc1, Poc1a, Poc1b, Pou4f2, Ppp1cc, Ppp2r1a, Prdm1, Prdm14, Prdm9, Prdx4, Prkaca, Prm1, Prm2, Prmt7, Prok2, Prss21, Prss42, Prss43, Prss44,
Psme4, Ptch1, Pten, Ptgdr2, Ptgds, Ptk2b, Ptn, Ptx3, Pum1, Pxt1, Pygo1, Pygo2, Qki, Rab1a, Rab24, Racgap1, Rad18, Rad21l, Rad23b, Rad51c, Rara, Rb1, Rbm46, Rbp4, Rbx1,
Rec114, Rec8, Rfx2, Rgn, Rgs2, Rhbdd1, Rhox8, Rimbp3, Rln1, Rnase9, Rnf17, Rnf2, Rnf8, Ropn1, Ropn1l, Ros1, Rpl10a, Rpl10l, Rpl11, Rpl12, Rpl13, Rpl13a, Rpl14, Rpl15, Rpl17,
Rpl18, Rpl18a, Rpl19, Rpl21, Rpl23, Rpl23a, Rpl24, Rpl26, Rpl27, Rpl27a, Rpl28, Rpl29, Rpl3, Rpl30, Rpl31, Rpl32, Rpl34, Rpl35, Rpl35a, Rpl36, Rpl36a, Rpl37, Rpl37a, Rpl38, Rpl39l,
Rpl4, Rpl41, Rpl5, Rpl6, Rpl7, Rpl7a, Rpl8, Rpl9, Rplp0, Rplp1, Rplp2, Rps6, Rps6ka2, Rps6kb1, Rsbn1, Rsph1, Rsph6a, Rspo1, Rxfp2, Sass6, Sbf1, Scaper, Scmh1, Sebox, Sec23ip,
Selenof, Semg1, Septin1, Septin12, Septin14, Septin4, Serpina5, Sfmbt1, Sgo2a, Sgpl1, Shb, Shbg, Shcbp1l, Shisa6, Siah1a, Sirt1, Sirt2, Six5, Ska1, Ska2, Ska3, Skil, Slc19a2, Slc22a14, Slc25a31,
Slc26a3, Slc26a6, Slc2a8, Slc4a2, Slc9a8, Slco6c1, Slirp, Slx, Slxl1, Smad1, Smad4, Smad5, Smchd1, Snrpa1, Sod1, Sohlh1, Sohlh2, Sos1, Sox17, Sox3, Sox30, Sox8, Sox9, Spaca1, Spag16,
Spag17, Spag6l, Spata16, Spata2, Spata22, Spata25, Spata32, Spata46, Spata6, Spata6l, Spatc1l, Spdya, Spef2, Spem1, Spem3, Spin1, Spin2c, Spin2d, Spin2e, Spin2f, Spin2g, Spin4, Spink1, Spink2, Spinkl,
Spire1, Spire2, Spmap2, Spmip7, Spo11, Spocd1, Sppl2c, Src, Sry, Ssmem1, Sstr1, Ssty1, Stau1, Stau2, Stk11, Stk33, Stra8, Strbp, Styx, Sufu, Sun5, Suv39h2, Svs3a, Syce3, Sycp1,
Sycp2, Sycp3, Taf7l, Tarbp2, Tbata, Tbc1d20, Tbc1d21, Tbpl1, Tcfl5, Tcp11, Tcp11x2, Tdrd1, Tdrd12, Tdrd5, Tdrd6, Tdrd7, Tdrd9, Tdrkh, Tdrp, Terb2, Tesk1, Tesk2, Tesmin, Tex11, Tex14,
Tex15, Tex19.1, Tex19.2, Tgfb1, Tgfbr1, Tial1, Tle6, Tm9sf5, Tmem119, Tmem203, Tmem232, Tmem249, Tmem262, Tmf1, Tmprss12, Tnfaip6, Tnk2, Tnp1, Tnp2, Top2a, Topaz1, Tpgs1, Trim28, Trim75, Trip13,
Trp53, Trp63, Tsga8, Tsks, Tspan8, Tssk1, Tssk2, Tssk3, Tssk4, Tssk6, Ttc12, Ttc21a, Ttk, Ttll1, Ttll3, Ttll5, Ttll8, Tuba8, Tubg1, Tug1, Tut4, Tut7, Txndc8, Tyro3, Uba52,
Ubb, Ube2b, Ube2j1, Ubr2, Usp26, Usp42, Utp14b, Vdac3, Vps13b, Vps54, Wapl, Washc1, Washc5, Wdr48, Wee2, Wnt3, Wnt4, Wt1, Xlr, Xlr3a, Xlr3b, Xlr3c, Xlr4a, Xlr4b, Xlr5a,
Xlr5b, Xlr5c, Xrn2, Ybx2, Ybx3, Yif1b, Ythdc1, Ythdc2, Ythdf2, Yy1, Zar1, Zar1l, Zbtb16, Zc3h14, Zcwpw1, Zdbf2, Zdhhc5, Zfp148, Zfp296, Zfp37, Zfp42, Zfp449, Zfp541, Zfp57, Zfp628,
Zfp830, Zfx, Zfy2, Zglp1, Zmiz1, Zmynd12, Zmynd15, Zp3, Zpbp, Zpbp2, Zscan21
